Organism: Homo sapiens
Source: Rat Genome Database disease ontology annotations
Evidence codes: IAGP association of genotype and phenotype

Genes annotated directly (1):
- HEXA (hexosaminidase subunit alpha): IAGP from ClinVar PMID:1532289

Disease: Gm2-Gangliosidosis, Variant B1
Identifier: DOID:9006548
Parent terms: is a Tay-Sachs disease
